distal
Homo sapiens, Harmonizome dataset GeneRIF Biological Term Annotations

Distal is a geometric modifier describing the point furthest from the point of attachment to the body or to some point of origin. For example, distal end of femur. (Experimental Factor Ontology, EFO_0001655)

Set type: biological term
Association: gene-biological term associations from literature-supported statements describing functions of genes
Measurement: association by literature curation

Genes (417):
AARS1, ABCB1, ABCG2, ACKR2, ADD1, ADH4, ADIPOQ, ADRA1A, ADRA1B, ADRA1D, ADRB2, AFDN, AIMP1, ALK, AMACR, AMPD3, ANKRD2, ANO5, APBA2, APC, APOA4, AR, ARHGDIA, ARRB1, ARRB2,
ASS1, ATF1, ATM, ATP12A, ATP6V0A4, ATP6V1B1, ATP7A, ATR, AURKA, AURKB, AVPR2, BACE1, BACE2, BAG3, BCL2, BCL2L1, BIRC5, BMP2, BMP7, BNC2, BRAF, BRCA1, BRD4, BSCL2, C2CD3,
C5AR1, C5AR2, CA1, CA2, CASR, CAV3, CBR3, CCL17, CCL2, CCL5, CD2, CD34, CD3E, CD44, CD52, CDKN1A, CDKN1B, CDKN2A, CDKN2B, CEBPA, CEBPB, CEP162, CEP164, CEP83, CFTR,
CHCHD4, CHEK1, CHEK2, CHRM3, CIITA, CISD1, CLDN2, CLDN8, CNR1, COL17A1, COL4A3, COMT, CREB1, CRKL, CRP, CTNNB1, CUL3, CXADR, CXCL8, CYGB, CYP19A1, CYP27B1, CYP2A6, CYP2B6, CYP2C9,
CYP3A4, DAZ3, DAZ4, DEFB1, DEFB107A, DEFB108C, DEFB4A, DES, DMD, DSPP, DUX4L1, DYNC1H1, DYSF, E2F1, ECEL1, EDN1, EGFR, EGR1, ELANE, ELK1, ELN, ENPP1, EPHX1, EPO, ERBB2,
ERRFI1, ESR1, F2, F2R, F5, F8, FAS, FGF23, FGFR4, FHIT, FKBP5, FLNA, FLNC, FOXA1, FOXO3, FOXO4, FXYD2, GARS1, GATA2, GCG, GCKR, GCLC, GFER, GH2, GHR,
GHSR, GIP, GJA1, GJC2, GNE, GPC3, GREB1, GSTA1, GSTA2, GSTP1, GSTT1, H19, HAND2, HBA2, HBB, HCRTR2, HES1, HIC2, HIF1A, HINT1, HMOX1, HMOX2, HNF1A, HNF1B, HNF4A,
HNRNPA1, HNRNPK, HRAS, HSD11B2, HSPA1A, HSPB1, HSPB2, HSPB8, HSPD1, HTRA2, HTT, ICAM1, IFNG, IFNL3, IGHMBP2, IL10, IL17A, IL18, IL1B, IL1RAPL1, IL2, IL6, INSR, ITGA1, ITGA2,
ITGA2B, ITGA8, ITGB3, ITGB6, IVL, JMJD6, JUN, JUND, KCND2, KCNE1, KCNJ10, KCNK12, KCNK13, KCNQ2, KIF2A, KIR2DL2, KIR2DL3, KL, KLF4, KLHL3, KLHL9, KLK1, KLRD1, KMT2E, KRAS,
L1CAM, LAMA5, LCAT, LCK, LCMT2, LCN2, LCT, LEF1, LEP, LGALS3, LHX3, LILRB1, LMNA, LPL, LRP2, LRRC3, MAG, MAP3K7, MAPK1, MAPK14, MAPK3, MAPK8, MATR3, MDM2, MECOM,
MECP2, MEN1, MFN2, MMP1, MMP11, MMP13, MMP7, MMP9, MRI1, MST1R, MTHFR, MUC2, MUC5AC, MUC5B, MUSK, MYC, MYCN, MYH3, MYH7, MYH8, MYOD1, MYOT, NEB, NFATC2, NFKB1,
NGB, NGF, NKX6-1, NOTCH4, NPPC, NPR2, NQO1, NR1H4, NR1I2, NR1I3, NR3C2, NTF3, NUMA1, OCLN, OFD1, ORM1, ORM2, P2RX7, PACSIN1, PARP1, PAXBP1, PC, PCBD1, PDK2, PGR,
PHLDB2, PIEZO2, PIK3R1, PIM3, PLCB3, PLEC, PLP1, PPARG, PPARGC1A, PPP3CA, PRKCA, PROKR2, PROS1, PTEN, PTF1A, PTGER4, PTGES, PTGS2, RAB17, RAB7A, RAN, RBM5, RET, RHBG, RHCG,
RHOB, RNU1-1, ROR2, RUNX1, RUNX2, RWDD2B, SCN5A, SCN9A, SCNN1A, SCNN1G, SDC1, SERPINE1, SGCA, SGK1, SH2B2, SHH, SHOX, SIN3A, SLC12A3, SLC15A1, SLC18A3, SLC19A1, SLC26A6, SLC26A7, SLC2A10,
SLC2A12, SLC43A2, SLC46A1, SLC4A1, SLC5A5, SLC6A3, SLC9A1, SLC9B2, SMARCA4, SMARCB1, SNCA, SNTN, SOS1, SOX9, SP1, SPI1, SPP1, SRGAP3, SRPK1, SRSF1, SSTR3, ST2, STAT1, STAT5A, STAT6,
TBX1, TBX21, TBXT, TF, TGFB1, TGFB3, TGFBR2, THBS1, TIA1, TICAM1, TMSB10, TNF, TNFRSF11A, TNFSF11, TNIP1, TNNI2, TOX3, TP53, TPM2, TRPM6, TRPV1, TRPV4, TRPV5, TRPV6, TTBK2,
TTN, TYMS, TYRP1, UGDH, UGT1A1, UMOD, UTP3, VCP, VEGFA, VMA21, WDR11, WNK1, WNK3, WNT3, ZBTB5, ZBTB7B, ZNF148
